Compounds and their targets, Probes & Drugs
Organism: Homo sapiens

PD228948: MAOB (biochemical pActivity 8.51); ACHE (biochemical pActivity 5.52); MAOA (biochemical pActivity 5.17)
MAO-B-IN-55: MAOB (biochemical pActivity 8.54); MAOA (biochemical pActivity 4.7)
PD243069: MAOB (biochemical pActivity 8.57); ACHE (biochemical pActivity 5.49); MAOA (biochemical pActivity 5.95)
PMID25399762-Compound-Table1-C9: MAOB (biochemical pActivity 8.63; cellular pActivity 9.34)
PD076092: MAOB (biochemical pActivity 8.66)
PD231630: MAOB (biochemical pActivity 8.67); MAOA (biochemical pActivity 6.24); ACHE (biochemical pActivity 5.52)
PD218418: MAOB (biochemical pActivity 8.75); TDP1 (biochemical pActivity 5.25); MAOA (biochemical pActivity 5.8)
PD233082: MAOB (biochemical pActivity 8.78); MAOA (biochemical pActivity 5.82); ACHE (biochemical pActivity 5.52)
PD232806: MAOB (biochemical pActivity 8.81); MAOA (biochemical pActivity 6.91); ACHE (biochemical pActivity 5.52)
PMID25399762-Compound-Table1-C16: MAOB (biochemical pActivity 8.87; cellular pActivity 9.36); MAOA (cellular pActivity 9.18)
PSB-1491: MAOB (biochemical pActivity 8.88; cellular pActivity 9.66); ACHE (cellular pActivity 4.11); MAOA (cellular pActivity 9.41)
PD228623: MAOB (biochemical pActivity 8.92); ACHE (biochemical pActivity 5.52); MAOA (biochemical pActivity 5.48)
PD216872: MAOB (biochemical pActivity 9.04); MAOA (biochemical pActivity 5.8); TDP1 (biochemical pActivity 5.04)
PD243024: MAOB (biochemical pActivity 9.05); MAOA (biochemical pActivity 7.3); AR (cellular pActivity 6.06)
PD243416: MAOB (cellular pActivity 4.04); MAOA (cellular pActivity 4.92)
PD218040: MAOB (cellular pActivity 4.22)
PD206987: MAOB (cellular pActivity 4.34)
PD217690: MAOB (cellular pActivity 4.81)
PD243114: MAOB (cellular pActivity 4.86); MAOA (cellular pActivity 6.62)
NSC-93405: MAOB (cellular pActivity 4.89)
PD183144: MAOB (cellular pActivity 4.95)
PD183271: MAOB (cellular pActivity 4.96)
PD187517: MAOB (cellular pActivity 5.05)
PD183145: MAOB (cellular pActivity 5.12)
PD183111: MAOB (cellular pActivity 5.16)
PD180711: MAOB (cellular pActivity 5.17)
PD183152: MAOB (cellular pActivity 5.17)
PD098352: MAOB (cellular pActivity 5.23); AR (cellular pActivity 5.46)
PD179928: MAOB (cellular pActivity 5.29)
PD186793: MAOB (cellular pActivity 5.34); MAOA (cellular pActivity 4.45)
(+/-)-2-(4-fluorophenyl)chroman-4-one: MAOB (cellular pActivity 5.36)
PD183113: MAOB (cellular pActivity 5.36)
PD180808: MAOB (cellular pActivity 5.37)
(+/-)-7-fluoro-2-phenylchroman-4-one: MAOB (cellular pActivity 5.42)
(+/-)-7-methyl-2-phenylchroman-4-one: MAOB (cellular pActivity 5.44)
PD177779: MAOB (cellular pActivity 5.47)
PD183270: MAOB (cellular pActivity 5.49)
Coumarin-3-carbonsaeure-isobutylamid: MAOB (cellular pActivity 5.49)
N-(2-Methyl-1H-indol-5-yl)benzamide: MAOB (cellular pActivity 5.6); MAOA (cellular pActivity 4.4)
(+/-)-2-p-tolylchroman-4-one: MAOB (cellular pActivity 5.68)
